# Phenylketonuria

Organism: Mus musculus
Source: PathWhiz, Enrichment Map gene sets
Note: members projected from human orthologs

Genes (11):
Pah Farsb Fah Gstz1 Got1 Farsa Yars1 Hpd Hgd Il4i1 Tat

Identifier: PW000119
